Regulon: DREB26 binding targets
Species: Arabidopsis thaliana
Database: Plant Cistrome DAP-seq (O'Malley et al. 2016)
Family: AP2EREBP
Product: Integrase-type DNA-binding superfamily protein
GEO sample: GSM1925081
Assay: DAP-seq on native, methylated leaf genomic DNA
Peaks: 659
Target rule: peak summit from 1,000 bp upstream to 200 bp downstream of the gene start

Genes with a peak near their start (237):
RLP51, AT5G03030, MSR1, AT1G74370, AT5G67630, AT4G14300, MLO11, ADK1, AT1G15830, AT1G23410, PDIL5-1, AT3G24840, AT2G01010, AT3G60410, AT2G01021, MTO3, AT5G64480, ERD3, AT3G19274, RCAR1, AT3G60897, AT2G17930, SKS6, AT1G27135, AT4G12890,
AT1G05136, AT3G27025, AT4G01410, AT1G04945, QUA1, AT1G05860, AT2G21130, DPA4, ATZW10, KEA4, AT5G17830, AT4G01400, AT1G21670, LRS1, FAR8, SRS2, AT4G03610, AT1G19960, OVA5, ADS2, PERK14, AT1G72170, NP3, CRR21, RBL3,
AT2G01680, AT5G63410, EMB3135, AT1G26650, AT2G01020, AT2G17940, POM1, AT3G13500, AT2G40200, AT1G26640, AT1G04200, AT5G46730, CDC48C, LHCB6, OXA1, AT4G08555, ABCB1, AT3G26950, AT3G11591, AT2G46520, AT1G08710, RLK902, SOL1, GIK, SLK1,
AT1G01810, ROF1, AT5G51900, AT1G32290, AT2G42320, AT5G49110, AT3G09980, AT4G15120, PDF1.5, AT1G73750, AT3G04350, EC1.4, RPE, AT1G55365, TPR3, AT3G18870, AT1G02710, BGAL3, XIB, AT2G35920, ABCG5, AT2G22900, AT5G58530, AT5G51920, AT5G61412,
AT5G16810, U60.2F, ATRER1C1, AT3G25805, CPK4, AT3G59052, AT3G13910, AT5G11980, DGR2, BSK7, AT3G24530, AT5G53260, AT1G47530, AT1G36150, AT5G04170, AKRP, AT1G15825, AT3G48550, AT4G39345, AT2G30560, AT4G14290, AT5G54970, AT2G45161, AT5G54210, AT1G24290,
AT2G28401, AT3G17400, AT3G22180, AT3G44950, AT4G38260, AT4G38560, AT1G52342, ENODL19, AT3G28330, AT4G37895, AT3G17920, MED22B, AT4G11870, ICK1, AT5G66060, AT1G26660, FZL, EXPA12, AT3G57570, AT3G13594, AT1G31240, AT5G62200, AT1G27210, ORP1C, AT2G33550,
ABR1, PPa4, AT1G11850, HAP6, AT1G53400, E2F3, SUT2, AT4G21140, AT2G01023, HPR3, AT4G05270, AT1G78040, ATG8E, ARF6, AT1G04930, CESA2, EXPB3, ABA2, AT5G65880, FUC95A, AT3G41979, TOP3A, AT5G67455, AT2G46535, MUR3,
MAPR2, CCD7, AT3G18880, AT3G26115, AT2G42520, AT2G24945, PDC3, GulLO1, AT2G19410, NDF5, AT5G62060, ABCI21, GPP1, NAC067, AT5G39410, EMB2730, AT4G07965, LPP2, AT3G23460, AT5G07890, SHN2, PDE331, GH9B8, RHL41, AT1G77405,
AT3G07340, CESA1, SHV2, AT5G12100, PAO3, XXT5, CINV1, CYP71B10, AT1G68340, GH9A1, AT3G26110, PGL34, AT3G48460, AT1G04670, ACO1, CAK4, Tic20-I, AT1G15060, AT1G16840, AT2G46120, AT2G41760, PDV1, AT4G37280, NRAMP2, AT5G64320,
AT5G02450, AT2G38870, AT5G35960, ATL43, CLC-D, AT2G13440, AT3G50140, AT2G43150, AT2G15695, MTHFR2, AXS2, AT3G29240
